Organism: Sus scrofa
Source: Gene Ontology annotations
Aspect: biological process
Evidence codes: IBA biological aspect of ancestor; IEA electronic annotation; ISS sequence or structural similarity

Genes annotated directly (2):
- EPO (erythropoietin): involved in, IBA; IEA
- STAT3 (signal transducer and activator of transcription 3): involved in, ISS

Genes annotated directly: involved in, IEA (15):
- CLCF1 (cardiotrophin like cytokine factor 1)
- LEPR (leptin receptor)
- THPO (thrombopoietin)
- IFNG (interferon gamma)
- CNTF (ciliary neurotrophic factor)
- IFNB1 (interferon beta 1)
- IL6ST (interleukin 6 cytokine family signal transducer)
- IL2 (interleukin 2)
- CSF2 (colony stimulating factor 2)
- CRLF1 (cytokine receptor like factor 1)
- IL6 (interleukin 6)
- NRTN (neurturin)
- IL23A (interleukin 23 subunit alpha)
- LEP (leptin)
- LIF (LIF interleukin 6 family cytokine)

Further genes annotated to more specific terms (31):
A0A4X1TMD3, CD40, CSF2RB, CTF1, CTR9, ERBB4, FGFR3, IFNAR1, IFNAR2, IL12B, IL13, IL13RA1, IL28B, IL29, IL2RG, IL31RA, IL4, IL4R, IL5, IL5RA, JAK1, JAK2, JAK3, LOC102161030, SOCS5,
STAT1, STAT2, STAT5A, STAT5B, TNFRSF1A, TYK2

GO term: cell surface receptor signaling pathway via STAT
An intracellular signal transduction process in which STAT proteins (Signal Transducers and Activators of Transcription) convey a signal to trigger a change in the activity or state of a cell. The STAT cascade begins with receptor activation followed by activation of STAT proteins by kinases. It proceeds through STA dimerization and subsequent nuclear translocation of STAT proteins, and ends with regulation of target gene expression by STAT proteins.
Identifier: GO:0097696
Synonyms: kinase activated-STAT cascade; kinase-STAT cascade; receptor signaling pathway via STAT; STAT signalling pathway
Parent terms: is a cell surface receptor signaling pathway
Child terms with annotated genes: cell surface receptor signaling pathway via JAK-STAT (39)
